Organism: Homo sapiens
Source: Harmonizome dataset Pathway Commons Protein-Protein Interactions
Set type: interacting protein
Association: protein-protein associations from low-throughput or high-throughput protein-protein interaction data
Measurement: association by data aggregation

Genes (45):
- HDAC4 (histone deacetylase 4)
- PDHX (pyruvate dehydrogenase complex component X)
- NCOR2 (nuclear receptor corepressor 2)
- KDM1A (lysine demethylase 1A)
- HDAC3 (histone deacetylase 3)
- KCTD9 (potassium channel tetramerization domain containing 9)
- RXRA (retinoid X receptor alpha)
- PEBP1 (phosphatidylethanolamine binding protein 1)
- PSMC5 (proteasome 26S subunit, ATPase 5)
- NRIP1 (nuclear receptor interacting protein 1)
- PRDX6 (peroxiredoxin 6)
- EP300 (EP300 lysine acetyltransferase)
- NR0B2 (nuclear receptor subfamily 0 group B member 2)
- HSP90AA1 (heat shock protein 90 alpha family class A member 1)
- PDHA1 (pyruvate dehydrogenase E1 subunit alpha 1)
- NCOA2 (nuclear receptor coactivator 2)
- RELA (RELA proto-oncogene, NF-kB subunit)
- PRMT3 (protein arginine methyltransferase 3)
- PDHB (pyruvate dehydrogenase E1 subunit beta)
- GADD45B (growth arrest and DNA damage inducible beta)
- HDAC7 (histone deacetylase 7)
- NCOR1 (nuclear receptor corepressor 1)
- TNP1 (transition protein 1)
- HDAC2 (histone deacetylase 2)
- HDAC1 (histone deacetylase 1)
- RXRB (retinoid X receptor beta)
- SPEN (spen family transcriptional repressor)
- DLD (dihydrolipoamide dehydrogenase)
- SRC (SRC proto-oncogene, non-receptor tyrosine kinase)
- DLAT (dihydrolipoamide S-acetyltransferase)
- PSMG1 (proteasome assembly chaperone 1)
- NCOA1 (nuclear receptor coactivator 1)
- BCL6 (BCL6 transcription repressor)
- DUT (deoxyuridine triphosphatase)
- GADD45G (growth arrest and DNA damage inducible gamma)
- RANBP9 (RAN binding protein 9)
- ITGB5 (integrin subunit beta 5)
- CEP350 (centrosomal protein 350)
- HSP90AB1 (heat shock protein 90 alpha family class B member 1)
- GLUL (glutamate-ammonia ligase)
- EIF3I (eukaryotic translation initiation factor 3 subunit I)
- SMAD9 (SMAD family member 9)
- SHMT2 (serine hydroxymethyltransferase 2)
- PROX1 (prospero homeobox 1)
- RXRG (retinoid X receptor gamma)

Gene set: PPARD
peroxisome proliferator-activated receptor delta. This gene encodes a member of the peroxisome proliferator-activated receptor (PPAR) family. PPARs are nuclear hormone receptors that bind peroxisome proliferators and control the size and number of peroxisomes produced by cells. PPARs mediate a variety of biological processes, and may be involved in the development of several chronic diseases, including diabetes, obesity, atherosclerosis, and cancer. This protein is a potent inhibitor of ligand-induced transcription activity of PPAR alpha and PPAR gamma. It may function as an integrator of transcription repression and nuclear receptor signaling. The expression of this gene is found to be elevated in colorectal cancer cells. The elevated expression can be repressed by adenomatosis polyposis coli (APC), a tumor suppressor protein related to APC/beta-catenin signaling pathway. Knockout studies in mice suggested the role of this protein in myelination of the corpus callosum, lipid metabolism, and epidermal cell proliferation. Alternate splicing results in multiple transcript variants. [provided by RefSeq, Jan 2010] (NCBI Entrez Gene Database, 5467)
Link: http://www.ncbi.nlm.nih.gov/gene/5467
